1-(4-iodo-2,5-dimethoxyphenyl)propan-2-amine binding
Homo sapiens, Gene Ontology annotations

Binding to the amine 1-(4-iodo-2,5-dimethoxyphenyl)propan-2-amine, a serotonin receptor agonist that can act as a psychedelic drug.

Identifier: GO:0071886
Synonyms: (+/-)2-(4-iodo-2,5-dimethoxy-phenyl)-1-methyl-ethylamine binding; 1-(4-iodo-2,5-dimethoxyphenyl)-2-aminopropane binding; 4-iodo-2,5-dimethoxyphenylisopropylamine binding
Parent terms: is a amine binding
Aspect: molecular function
Evidence codes: IDA direct assay; IEA electronic annotation

Genes annotated directly (2):
- HTR2A (5-hydroxytryptamine receptor 2A): enables, IDA PMID:19057895; IEA
- HTR2C (5-hydroxytryptamine receptor 2C): enables, IDA PMID:19057895; IEA
